# BEX1

Organism: Homo sapiens
Source: miEAA, NPInter mature

microRNAs (60):
hsa-miR-138-2-3p, hsa-miR-100-3p, hsa-miR-200b-3p, hsa-miR-1909-3p, hsa-miR-7-2-3p, hsa-miR-320b, hsa-miR-373-3p, hsa-miR-99b-3p, hsa-miR-30d-3p, hsa-miR-483-3p, hsa-miR-550a-3p, hsa-miR-4272, hsa-miR-3162-5p, hsa-miR-548x-3p, hsa-miR-570-3p, hsa-miR-195-3p, hsa-miR-4261, hsa-miR-218-2-3p, hsa-miR-29b-1-5p, hsa-miR-16-2-3p, hsa-miR-338-3p, hsa-miR-2909, hsa-miR-2054, hsa-miR-10a-3p, hsa-miR-320d,
hsa-miR-548d-3p, hsa-miR-616-3p, hsa-miR-320e, hsa-miR-151a-3p, hsa-miR-769-3p, hsa-miR-7-1-3p, hsa-miR-127-3p, hsa-miR-200c-3p, hsa-miR-542-3p, hsa-miR-1207-3p, hsa-miR-548c-3p, hsa-miR-545-3p, hsa-miR-30a-3p, hsa-miR-662, hsa-miR-4275, hsa-miR-200a-3p, hsa-miR-624-3p, hsa-miR-218-1-3p, hsa-miR-671-3p, hsa-miR-30c-1-3p, hsa-miR-193a-3p, hsa-miR-495-3p, hsa-miR-30e-3p, hsa-miR-659-3p, hsa-miR-582-3p,
hsa-miR-320c, hsa-miR-299-3p, hsa-miR-320a-3p, hsa-miR-15b-5p, hsa-miR-607, hsa-miR-600, hsa-miR-548m, hsa-miR-135a-3p, hsa-miR-30b-3p, hsa-miR-3153
